# GO0072321 chaperone mediated protein transport

Organism: Mus musculus
Source: miEAA, miRWalk GO mature

microRNAs (3):
mmu-miR-124-3p mmu-miR-324-3p mmu-miR-7b-5p
